Organism: Rattus norvegicus
Source: Alliance of Genome Resources disease annotations
Evidence codes: IEA electronic annotation

Associated genes (12):
- Bax (BCL2 associated X, apoptosis regulator): marker via orthology, IEA based on BAX (Hsa)
- Bax-ps2 (BCL2-associated X protein, pseudogene 2): marker via orthology, IEA based on BAX (Hsa)
- Ctnnb1 (catenin beta 1): marker via orthology, IEA based on CTNNB1 (Hsa)
- H19 (H19 imprinted maternally expressed transcript): implicated via orthology, IEA based on H19 (Hsa)
- Nme1 (NME/NM23 nucleoside diphosphate kinase 1): implicated via orthology, IEA based on NME1 (Hsa)
- Nme2 (NME/NM23 nucleoside diphosphate kinase 2): implicated via orthology, IEA based on NME2 (Hsa)
- Nme2-ps1 (NME/NM23 nucleoside diphosphate kinase 2, pseudogene 1): implicated via orthology, IEA based on NME2 (Hsa)
- Pgm1 (phosphoglucomutase 1): implicated via orthology, IEA based on PGM1 (Hsa)
- Pgm3 (phosphoglucomutase 3): implicated via orthology, IEA based on PGM3 (Hsa)
- Tert (telomerase reverse transcriptase): marker via orthology, IEA based on TERT (Hsa)
- Tymp (thymidine phosphorylase): marker via orthology, IEA based on TYMP (Hsa)
- Wnt2b (Wnt family member 2B): marker via orthology, IEA based on WNT2B (Hsa)

Further genes annotated to more specific terms (6):
- Pitx2 (paired-like homeodomain 2)
- Smarcb1 (SWI/SNF related BAF chromatin remodeling complex subunit B1)
- Foxo3 (forkhead box O3)
- Gpc3 (glypican 3)
- Smad2 (SMAD family member 2)
- Kras (KRAS proto-oncogene, GTPase)

Disease: teratoma
A germ cell and embryonal cancer that is an encapsulated tumor with tissue or organ components resembling normal derivatives of all three germ layers.
Identifier: DOID:3307
Synonyms: dysembryoma; dysembryomas; teratoid tumor; teratoid tumors; teratomas
Parent terms: is a germ cell and embryonal cancer
Child terms with annotated genes: atypical teratoid rhabdoid tumor (2); mature teratoma (4)
